Organism: Homo sapiens
Source: Gene Ontology annotations
Aspect: biological process
Evidence codes: IDA direct assay

Genes annotated directly (2):
- ENG (endoglin): involved in, IDA PMID:18156205
- TGFB3 (transforming growth factor beta 3): involved in, IDA PMID:18156205

GO term: detection of hypoxia
The series of events in which a stimulus indicating lowered oxygen tension is received by a cell and converted into a molecular signal. Hypoxia, defined as a decline in O2 levels below normoxic levels of 20.8 - 20.95%, results in metabolic adaptation at both the cellular and organismal level.
Identifier: GO:0070483
Synonyms: detection of reduced oxygen levels
Parent terms: is a response to hypoxia; is a detection of oxygen
